Organism: Homo sapiens
Source: Enrichr library Rare Diseases AutoRIF ARCHS4 Predictions
Set type: genes associated with a disease
Resource: https://amp.pharm.mssm.edu/geneshot/

Genes (200):
A1CF, A2M, AADAC, ABCB11, ABCB4, ABCC6, ABCG5, ABCG8, ACAA1, ACOT12, ACOX2, ACSM2A, ACSM2B, ACSM5, ADH1A, ADH1B, ADH1C, ADH4, ADH6, AFM, AGT, AGXT, AGXT2, AKR1C4, ALB,
ALDH4A1, ALDOB, AMBP, AMDHD1, ANG, ANGPTL3, AOX1, APCS, APOA5, APOC1, APOC2, APOC3, APOC4-APOC2, APOF, APOH, ARG1, ASGR1, ASGR2, ASL, BAAT, BHMT2, C1R, C1RL, C1S, C2,
C3, C3P1, C4A, C4B, C4BPA, C5, C6, C8A, C8B, C9, CCL15-CCL14, CES1, CES2, CFB, CFH, CFHR1, CFHR2, CFHR3, CFHR4, CFHR5, CFI, CIDEB, CP, CPB2, CREB3L3,
CYP2A6, CYP2C18, CYP2C8, CYP2C9, CYP2D6, CYP2E1, CYP4A11, CYP4A22, CYP4F12, CYP4F2, CYP8B1, DPYS, ENTPD5, EPHX1, F11, F12, F13B, F2, F5, F7, F9, FCN2, FGA, FGB, FGG,
FGL1, FMO3, FMO5, FTCD, G6PC1, GBP7, GJB1, GLYCTK, GNMT, GYS2, H6PD, HAO1, HAO2, HGD, HGFAC, HNF4A, HP, HPD, HPN, HPR, HPX, HRG, HSD17B6, INHBC, ITIH1,
ITIH2, ITIH3, ITIH4, KHK, KNG1, LPA, LRG1, MASP2, MAT1A, MBL2, MLXIPL, MST1, MST1P2, MTARC2, MTND4P20, MTTP, NAT2, NR1H4, NR1I2, NUCB1, ORM1, ORM2, OTC, PAH, PCK1,
PCK2, PGLYRP2, PLG, PLGLB2, PON1, POR, PROC, PRODH2, RARRES2, RBP5, RP4-608O15.3, RP5-966M1.6, SAA4, SDS, SEC16B, SELENOP, SERPINA1, SERPINA11, SERPINA3, SERPINA4, SERPINA7, SERPINC1, SERPIND1, SERPINF2, SERPING1,
SLC17A4, SLC22A1, SLC22A7, SLC25A47, SLC27A2, SLC28A1, SLC2A2, SLC38A3, SLC39A14, SLCO1B1, TAT, TDO2, TF, TFR2, TM4SF5, TMEM176A, TMPRSS6, UGT1A3, UGT1A4, UGT2B10, UGT2B4, UGT2B7, UROC1, VNN1, VTN

Gene set: Acquired angioedema
